Relations of Homo sapiens CTSK in MSigDB transcription factor motif sets, through Pathway Commons

CTSK has its expression controlled by CEBPA; ELK1; ETS2; FOXO4; MEF2A; MEIS1; NFE2L1; PDX1; POU2F1; POU6F1; RREB1; RUNX1; SRY; STAT4; ZIC3.